Organism: Homo sapiens
Source: Enrichr library GeDiPNet 2023
Set type: genes associated with a disease
Resource: http://gedipnet.bicnirrh.res.in/

Genes (15):
BCR, COL7A1, CRKL, FAM111A, KMT2A, LAMA3, LAMB3, LAMC2, MAPK1, MIPEP, MMP1, NXN, ROR2, RSPO2, TBX22

Gene list: Ankyloglossia
